Relations of Homo sapiens ASB4 in curated interaction databases, through Pathway Commons

ASB4 interacts with ALG3 (HPRD) [PMID 17636018]; ASB7 (BioGRID) [PMID 24337577]; CUL2 (BioGRID/HPRD) [PMID 17636018]; CUL4A (BioGRID) [PMID 24337577]; CUL5 (BioGRID/HPRD) [PMID 17636018, 24337577]; DDB1 (BioGRID) [PMID 24337577]; DNAJB4 (BioGRID) [PMID 24337577]; DNAJB5 (IntAct/BioGRID) [PMID 24337577, 26186194, 28514442, 33961781]; ELOB (BioGRID/HPRD) [PMID 17636018]; FARSA (BioGRID) [PMID 24337577]; GPS1 (BioGRID) [PMID 17276034]; HAUS8 (BioGRID) [PMID 33961781]; HIF1AN (IntAct/BioGRID/HPRD) [PMID 17636018, 26186194, 28514442, 33961781]; HSP90AA1 (BioGRID) [PMID 22939624]; HSP90AB1 (IntAct) [PMID 22939624]; HSPB1 (BioGRID) [PMID 24337577]; HSPB8 (BioGRID) [PMID 24337577]; HSPD1 (BioGRID) [PMID 24337577]; ID2 (BioGRID) [PMID 24586788]; IQSEC1 (BioGRID) [PMID 33961781]; MARCHF7 (BioGRID) [PMID 33961781]; OPTN (IntAct) [PMID 32814053]; RECQL4 (BioGRID) [PMID 29229926]; RICTOR (BioGRID) [PMID 33961781]; RIT1 (BioGRID) [PMID 17636018].
ASB4 interacts with RNF7 (BioGRID) [PMID 24337577]; RPS27L (BioGRID) [PMID 24337577]; STUB1 (BioGRID) [PMID 24337577]; TFRC (BioGRID) [PMID 24337577]; TUBB2A (BioGRID) [PMID 24337577]; TUBB3 (BioGRID) [PMID 24337577]; TUBB4A (BioGRID) [PMID 24337577]; TUBB8 (BioGRID) [PMID 24337577, 33961781]; UBE2D1 (BioGRID) [PMID 24586788]; ZNF195 (BioGRID) [PMID 33961781].